# exostoses, multiple, type 2

Organism: Homo sapiens
Source: GenCC gene-disease validity submissions

Genes (1):
- EXT2 (exostosin glycosyltransferase 2): definitive (autosomal dominant, Ambry Genetics); definitive (autosomal dominant, ClinGen) PMID:8782816 PMID:8894688; strong (autosomal dominant, Genomics England PanelApp) PMID:23770606 PMID:27636706; strong (autosomal dominant, Labcorp Genetics (formerly Invitae)) PMID:8782816 PMID:8894688; 2 more

Identifier: MONDO:0007586
